regulation of chemokine (C-X-C motif) ligand 2 production
Mus musculus, Gene Ontology annotations

Any process that modulates the frequency, rate or extent of chemokine (C-X-C motif) ligand 2 production.

Identifier: GO:2000341
Synonyms: regulation of CXCL2 production; regulation of MIP-2 production; regulation of MIP2 production; regulation of SCYB2 production
Parent terms: is a regulation of chemokine production
Regulates: regulates chemokine (C-X-C motif) ligand 2 production
Child terms with annotated genes: negative regulation of chemokine (C-X-C motif) ligand 2 production (9); positive regulation of chemokine (C-X-C motif) ligand 2 production (16)
Aspect: biological process
Evidence codes: IEA electronic annotation; IMP mutant phenotype; ISO sequence orthology; ISS sequence or structural similarity

Genes annotated directly (4):
- Mcoln2 (mucolipin 2): acts upstream of or within, IMP (occurs in macrophage) PMID:26432893
- Myd88 (myeloid differentiation primary response gene 88): acts upstream of or within, IMP PMID:25084278
- Foxp1 (forkhead box P1): involved in, ISS; ISO
- F2rl1 (F2R like trypsin receptor 1): involved in, ISS; IEA; ISO

Further genes annotated to more specific terms (24):
- Ccl5 (C-C motif chemokine ligand 5)
- Ccn1 (cellular communication network factor 1)
- Cd74 (CD74 antigen (invariant polypeptide of major histocompatibility complex, class II antigen-associated))
- Defb25 (defensin beta 25)
- Hdac1 (histone deacetylase 1)
- Hmgb1 (high mobility group box 1)
- Klf4 (Kruppel-like transcription factor 4 (gut))
- Lpl (lipoprotein lipase)
- Lrp1 (low density lipoprotein receptor-related protein 1)
- Map2k5 (mitogen-activated protein kinase kinase 5)
- Mbp (myelin basic protein)
- Mif (macrophage migration inhibitory factor (glycosylation-inhibiting factor))
- Oas1a (2'-5' oligoadenylate synthetase 1A)
- Oas1c (2'-5' oligoadenylate synthetase 1C)
- Oas1d (2'-5' oligoadenylate synthetase 1D)
- Oas1e (2'-5' oligoadenylate synthetase 1E)
- Oas1f (2'-5' oligoadenylate synthetase 1F)
- Oas1h (2'-5' oligoadenylate synthetase 1H)
- Oas3 (2'-5' oligoadenylate synthetase 3)
- Postn (periostin, osteoblast specific factor)
- Tgfb1 (transforming growth factor, beta 1)
- Tirap (toll-interleukin 1 receptor (TIR) domain-containing adaptor protein)
- Tlr4 (toll-like receptor 4)
- Tnf (tumor necrosis factor)
